positive regulation of peptidase activity (GO:0010952)
Drosophila melanogaster, FlyEnrichr library GO Biological Process GeneRIF Predicted zscore

Set type: genes predicted for the term from their co-expression with genes already linked to it

Genes (16):
Cbp80, egg, gro, pzg, HDAC1, Chro, Top2, Caf1-55, Cap-D2, nito, Prp40, Tudor-SN, wls, CtBP, Spt6, Ino80
